# dilated cardiomyopathy 1EE

Organism: Homo sapiens
Source: Rat Genome Database disease ontology annotations
Evidence codes: EXP inferred from experiment; IAGP association of genotype and phenotype; ISS sequence or structural similarity

A dilated cardiomyopathy that has material basis in mutation in the MYH6 gene on chromosome 14q11.2.

Genes annotated directly (1):
- MYH6 (myosin heavy chain 6): EXP from CTD; IAGP from ClinVar; IAGP from OMIM; 13 more

Identifier: DOID:0110453
Synonyms: CMD1EE
Parent terms: is a monogenic disease; is a dilated cardiomyopathy
